Set: MAIN AXON
Species: Homo sapiens
Database: Enrichr library COMPARTMENTS Curated 2025
Set type: proteins located in a subcellular compartment
Resource: https://compartments.jensenlab.org/Search

Genes (43):
- ANK3 (ankyrin 3)
- BIN1 (bridging integrator 1)
- CNTN2 (contactin 2)
- CNTNAP1 (contactin associated protein 1)
- CNTNAP2 (contactin associated protein 2)
- CRHBP (corticotropin releasing hormone binding protein)
- EPB41L3 (erythrocyte membrane protein band 4.1 like 3)
- ERMN (ermin)
- IQCJ-SCHIP1 (IQCJ-SCHIP1 readthrough)
- KCNA1 (potassium voltage-gated channel subfamily A member 1)
- KCNA2 (potassium voltage-gated channel subfamily A member 2)
- KCNAB1 (potassium voltage-gated channel subfamily A regulatory beta subunit 1)
- KCNAB2 (potassium voltage-gated channel subfamily A regulatory beta subunit 2)
- KCNK2 (potassium two pore domain channel subfamily K member 2)
- KCNK4 (potassium two pore domain channel subfamily K member 4)
- KCNQ2 (potassium voltage-gated channel subfamily Q member 2)
- KCNQ3 (potassium voltage-gated channel subfamily Q member 3)
- LGI3 (leucine rich repeat LGI family member 3)
- LLGL1 (LLGL scribble cell polarity complex component 1)
- LRRC7 (leucine rich repeat containing 7)
- MAPT (microtubule associated protein tau)
- METAP1 (methionyl aminopeptidase 1)
- METAP2 (methionyl aminopeptidase 2)
- MPP2 (MAGUK p55 scaffold protein 2)
- MYO1D (myosin ID)
- MYOC (myocilin)
- NAV1 (neuron navigator 1)
- NCMAP (non-compact myelin associated protein)
- NFASC (neurofascin)
- NRCAM (neuronal cell adhesion molecule)
- PARD3 (par-3 family cell polarity regulator)
- PRG2 (proteoglycan 2, pro eosinophil major basic protein)
- ROBO2 (roundabout guidance receptor 2)
- SCN1B (sodium voltage-gated channel beta subunit 1)
- SCN2A (sodium voltage-gated channel alpha subunit 2)
- SCN8A (sodium voltage-gated channel alpha subunit 8)
- SCN9A (sodium voltage-gated channel alpha subunit 9)
- SIRT2 (sirtuin 2)
- SPOCK1 (SPARC (osteonectin), cwcv and kazal like domains proteoglycan 1)
- SPTBN1 (spectrin beta, non-erythrocytic 1)
- SPTBN4 (spectrin beta, non-erythrocytic 4)
- THY1 (Thy-1 cell surface antigen)
- TRIM46 (tripartite motif containing 46)
